# HNF4A 19822575 CHIPSEQ HEPG2 HUMAN (part 1 of 2)

Organism: Homo sapiens
Source: ChEA3, literature ChIP-seq library
Content: genes bound by the factor in one published ChIP-seq study

Putative targets (5745):
MR1, TGM2, MRPS22, NID1, SKP2, SLC25A38, GPR35, RASL12, SIKE1, CRYAA, SP2, SLC7A14, ALDOB, HACL1, CYFIP2, ITPRIPL1, PCTP, MORC1, USP38, ZHX2, CBLC, SLC16A3, ZNF530, MOCS2, KIF18A,
RFX7, TNFRSF1A, INVS, TRIM2, TRIL, MYL12B, BLVRA, ADAMTSL1, KAZALD1, LSM7, ZFAND6, SF3B5, HNMT, FRG2C, NBR1, ELAPOR1, RIN2, DDI2, HSDL1, CLPX, CMC1, IMMT, RPS15, FRMD8, LYZ,
ZNF567, SEC24C, SUSD1, DHCR7, ZNF304, PRND, TMEM105, SH3YL1, LSG1, MFSD11, PPAN-P2RY11, WASL, RNF19A, MAGI1, PIK3C2B, THSD4, USP48, SLC30A4, GTF3C5, SPATS2, ZFAND2A, AKAP8L, INTS9, LRRC40, RNF144A,
STARD4, NUP35, POLL, DOCK4, KAT6B, AMDHD2, CCDC27, SHC1, TSEN2, MYH10, FGG, PECAM1, CSNK1D, SERINC2, PID1, JAK1, MGAT1, RWDD2B, SLC25A25, RPS15A, TREH, HUNK, APOL5, PLD1, SCML4,
KRTCAP2, CCNJL, CCAR1, MRPL12, SON, SLC20A1, HAO2, ATG7, MMD, GOLGA7B, AP3B1, PPP2R2B, PIK3R1, ZBTB17, TGOLN2, PREX1, RAD51B, DNAH12, KATNB1, AP1S3, RALGAPB, DFFA, OVGP1, ZC3H13, KCNQ4,
ESR1, AGPAT3, UPF1, UBE2W, LPIN1, POLR1D, NSUN6, MTF2, MACF1, TMEM150C, ACACB, TCAF1, SUPV3L1, ROBO2, BOK, ACP2, RBM3, AGRN, ITIH3, UQCC1, RWDD1, KLHL2, MINK1, GNRH1, DNAJB12,
CDH2, PEX26, SRSF10, NUDT5, CIT, GLYR1, ADAP2, ZNF432, VPS13B, BMP2K, SCGB2A2, ZNF77, PLEKHG5, GATAD2A, GCM1, ETNK2, SMARCAL1, HELZ, CNRIP1, ADSS1, TRIM37, TMX2, CLCN6, RPTOR, DNASE1L3,
DBR1, R3HDM1, CCDC117, WDR77, A1BG, RPL26, TBP, GDPD4, MRAP, HSD17B2, AFG2A, KLHL18, PMM2, GPHN, SNX14, INPP5A, CORO7, E2F3, ADCY7, RAB3IL1, SDC3, KLHDC1, SYNM, IGSF21, FRMD4A,
GRM3, TYRO3, ZNF223, ALDH3A2, LHX4, ITGA10, PDZD7, RPP40, GNB1, GRK4, C1QTNF1, GLYATL1, ADRB3, MSMB, MTRF1L, POLR2E, SDC2, SLC22A7, FASTKD2, DOK6, WDR12, CDA, SRPK1, NFASC, DUSP19,
INO80C, WDR43, LARGE1, F2, DMXL1, VPS25, KCTD10, ABL1, RPS3A, SSBP3, COQ8A, ANKRD46, VNN3P, STXBP6, ATF6B, KLHL8, CCDC18, TSKS, UNC5B, NFAT5, TRAK1, INSR, CDK5, MACROD2, TAF6,
FYTTD1, EIF1AD, ZNF302, GNA12, CEP162, TIGD6, UBAP2L, ABCF2, RNASE8, CUL4B, COL9A3, ASAP3, DEXI, PUM2, PRPSAP1, TIMM10, GINS3, CYRIA, ACCS, SEPSECS, RPS14, ATOSB, IFT122, FHAD1, SCMH1,
HSD17B11, NAGLU, BOD1, UBE2H, SLC35B1, H2BC4, PPA2, BANP, SCAND3, GDAP1L1, EPHX2, PTGFRN, MUTYH, LEPROTL1, TBC1D2B, ARNT, DNTTIP2, BZW1, KLHL3, VCAN, UGT2B7, ENPP7, BCL2L1, RASGRF2, PLTP,
TYSND1, DOLPP1, MAFK, PDF, PCCA, KAT7, NFX1, DPH5, THSD7B, DERA, PINK1, SLC34A1, THRB, ANAPC5, OPA3, SNAPC5, TRIOBP, SULF2, CCDC87, BLM, STAG2, SAA1, CXCL16, TMEM101, STYXL1,
PKD1, TRPM3, ITGB2, TUT1, MRI1, TIAM2, DAD1, ELP1, RABGEF1, BLNK, NFKBIZ, KATNAL1, ENDOD1, COG3, ST3GAL2, PPIG, NOTCH2NLA, CAP1, TMOD3, LRRC8A, KDM1B, GABPB1, HEATR5A, TM4SF4, ZNF219,
APBA3, CHCHD6, LARP1, MORF4L1, PTPN23, TRIM65, HMGN2, FIGN, RCAN3, PTGDR2, TAB3, ASS1, TSPYL4, NAALADL1, PTCD2, PRKAR2A, RAB11FIP3, H1-2, SLC22A9, FMC1, PRR14, TRIM44, DEPDC1B, TMEM209, TMEM220,
NUP93, KSR2, TNS1, ARPC1B, THOC1, PSORS1C3, NFE2L2, MAN2C1, TMEM63B, SARDH, CRLS1, AQP4, GSTCD, DENND2A, ZNF133, ALDH18A1, CRK, PCID2, STX5, LTBP1, RBM39, DHRS2, SNX24, LUZP1, REPS1,
TNIK, NCOA7, TSHZ2, SYCP2L, ABCA9, TRMT11, CYP8B1, NLRC4, CMPK1, TULP2, ZCCHC8, ANKRD44, P4HA1, RSRC1, SMAD3, NUDT19, ATF7IP, FADD, NKAIN2, KBTBD4, WDR25, MAP2K5, GMCL1, MRPL18, TAT,
USP25, PLEKHH2, NACA, RAPGEF4, COL26A1, PABPN1, UNC5CL, BTF3L4, DNAJA1, AVIL, FIBCD1, STEAP3, RNF43, BIRC2, SLC43A3, SLC17A3, RBKS, RPSA, NPSR1, IL1R2, ARID5B, APOBEC3A, LRIG1, RIPOR2, EXOSC1,
EGLN2, FKBP7, ANTXR1, ERBB3, TMEM167B, PPP1R12A, ZNFX1, NOL12, FOXG1, WWOX, FRMD4B, PLCB3, TMEM143, ENTPD7, SESN1, SLC44A1, ICA1L, KIDINS220, NODAL, PIF1, SHH, ATXN2, CNOT10, CCDC28A, RB1,
ZNF184, PIAS1, FCHO1, BCL2L10, NUP205, ROS1, AGPAT1, COQ8B, ZCCHC24, CHUK, ANKRD27, COL27A1, SULT2B1, PRKCD, ADAMTS2, SLC6A4, TEAD4, PPP4R2, MEF2A, SCAMP4, MTERF3, WDR59, KHDRBS3, PKP4, ZNF268,
MYO3B, ZFYVE1, LPP, SMG5, TATDN3, UGP2, PPFIA1, ACTN2, RAPGEFL1, ACSL6, CXCL17, LSM4, CNOT6, STEAP2, BRIP1, SOBP, ASIC2, MGAT5B, CDKAL1, ENPP2, IMMP2L, PHACTR2, LTBP4, MTHFD1L, RFX6,
PGAP3, FMN1, MCM5, FITM1, SLC4A3, IFNLR1, ZNF605, TUBGCP6, NDUFAB1, IL17RE, SLC35B4, DCXR, ZNF280D, DAB1, ESRP2, GRIN2B, PRSS48, ARHGEF40, DOCK1, NDUFB6, PPFIBP1, DCP2, ODC1, STK11IP, PLPPR1,
SAMHD1, NCS1, LTV1, CXXC4, UTP3, ABCD3, FASTKD1, TGM4, TP53INP2, XRRA1, UBR1, RALBP1, ETNPPL, ORC4, NT5C2, ZBTB4, ZNF566, EIF2AK3, P4HB, ICOSLG, CNNM1, B4GALT5, DCAF1, RAP1GAP, ANKS1A,
SUPT16H, CYTH1, OTUD7B, ANG, DCUN1D3, NME1, SLC7A9, HERPUD1, MAP3K7, ITGA2, ACVR2A, TOB2, TRIM23, CDK5RAP1, KPNB1, BCR, OCA2, AHCYL1, PMS1, ZBTB38, CYRIB, FKBP14, TLK1, FXN, PIWIL2,
SV2B, CXCL2, SELENBP1, COL16A1, TGFBR2, TPX2, ACVR2B, FCHO2, CHP1, PRKG1, FASN, GPKOW, SLC30A6, CCDC34, ACSM1, DDC, ABCD4, GRHL1, SMAD6, SLC16A5, GUSB, PLA2G7, FERMT1, LHFPL2, PRPF4,
SFI1, TANC1, SELENOP, MTMR12, CELSR2, PDK2, PDS5A, CTSH, PRG2, HNRNPL, ADAMTS12, HECW1, APOA4, BYSL, COLEC12, UHRF2, PLSCR4, PLEKHG2, LRRC43, HMGCL, CTSZ, AKAP1, POM121, FGA, CENPE,
CCDC150, SENP1, PFKFB2, RC3H2, SLC2A1, ATP5ME, ACOXL, SPPL2A, PEX5, SPG7, COPS2, VPS13C, CDC40, ADGRV1, L3MBTL3, TMEM202, GUCA1A, NDUFB8, AP3S1, NCOA6, SLC27A2, CAVIN1, NUFIP2, DENND1B, MYOM3,
PVR, ZNF790, ZNF230, TMEM123, SNX4, FN1, EIF2AK1, SUV39H2, CLU, CACNA1D, GFM1, PANK4, USP30, PSMB7, CCDC97, INSIG2, MVP, ADRA1D, STX4, GRB14, DISP1, ABAT, CYP17A1, PELI1, SHPRH,
SEC13, RHOC, MACO1, PKHD1, COMTD1, CDC37L1, WNK4, FBP1, AHCTF1, RRP12, SASH3, SVIL, MRE11, PLXNC1, EPHB2, SACK1A, WDFY1, PCSK9, TIPE1, PPARD, STRN3, AP5Z1, SLC38A2, LY96, PATJ,
YLPM1, GCLC, TMEM120B, MFHAS1, TNNI3K, CRYBG2, PTK7, NOSTRIN, TBC1D19, NEK4, ABCC3, DNAJC8, NIN, TMEM132B, SPARCL1, GOLGA1, BRCA1, NCAM1, WWC3, SOD2, B4GALNT2, SLC7A13, PTPRH, LIFR, RAB2B,
EVPL, ETFB, CYB5A, MEGF9, RPS26, NEDD4, GOLGA8B, RPS7, GAL3ST3, CMTM4, PSMB10, FAM184A, KTN1, MAF, ARRB1, SHC2, RANBP10, FCER1G, BCOR, SLC6A12, PXYLP1, MLXIP, PIP4K2A, OSBPL3, JMJD8,
SNX5, MTRF1, TOPBP1, ADGRL2, PCNX1, DLX2, GRIK2, GGH, THRAP3, LYZL2, C2CD2, MCM6, ELMO1, RALGAPA1, CRYAB, MPC2, MRPS27, ACP1, PSAP, RYK, PLCH1, MOGAT2, MATN3, GSPT1, PI4K2A,
ATP6V1B1, SPG21, GGA3, SSH2, OR1F1, STAB2, IRF4, ZNF827, NAA38, SRP19, ZNF684, SLC30A10, CNIH1, NPEPPS, FGL1, TFPI, GPAT3, AGPS, RUFY3, GPER1, TADA1, TMEM217, NUDT9, TRIP12, KCND3,
OR6V1, EGFLAM, MLF2, UBC, LTBP2, JADE1, TMEM150A, DCTN2, KLF12, ADK, SYNC, NTN1, SHF, AKT1, TMEM53, GSTT1, CHEK2, HNRNPA1L2, PEX14, RAPSN, DHPS, SLC25A11, PUM1, SEC24A, IL31RA,
FBXO31, NTHL1, PBLD, LRCH1, ZNF165, CCL16, DCBLD1, ME1, INF2, ARHGEF17, PHF21A, RDX, LAMB1, PGM1, TMEM14A, TMEM183A, SHPK, NAV2, CPNE4, RBM33, PRR13, DCAF8, IRS1, IL1R1, NFIB,
DAO, AHCY, CAPN10, RPA2, MAP3K19, YPEL4, SYNJ2, L3MBTL1, ADAMTS9, DAGLB, HPS5, SAP30L, ARB2A, CFLAR, CTNND1, RNF169, SLC25A37, EXOSC9, TRAF3IP2, TBC1D12, FRMD3, RBBP9, DIPK1A, ECHDC3, GPC3,
PPP1CC, CSRNP2, NCKAP1, RPL18, XPNPEP1, SETDB2, AKAP7, SFXN1, CHST15, ZBTB7B, OTUD5, FOXO3, CAPN13, PDE5A, HKDC1, AGTR1, EIF3F, NEU1, KLHL25, KAT14, PRORP, SCD, UNC93B1, KIAA1958, SCN8A,
TAF1B, ESPL1, SIRT7, TOP2A, SCO2, TTC6, REV3L, SALL2, GPR157, TBCD, VIT, ARHGEF37, RNF185, EIF4A2, VNN1, RASAL3, GPR39, NCOR1, ARFGAP3, GOT1, CCDC38, APOH, ACOT9, ZNF365, MED11,
LSM2, DCBLD2, WDR37, COASY, ZNF768, ST13, CRACD, MAGI3, JADE3, RGL1, MYH7B, TRAPPC6B, NIPSNAP1, GABRB2, MAPK13, AQP8, CASP10, CDC14A, ZBTB46, STARD3, SHTN1, VIRMA, PRAP1, MOGAT3, RASSF4,
COA4, ACOX2, NIPAL2, PLEKHB2, ALAD, OGFR, ABCB6, NAPB, RAB36, HNF4A, SLC43A1, RAB10, CPNE5, STN1, CYP1B1, GGA2, ITPRID2, PTBP2, GNG7, CYP1A1, METTL3, XPNPEP2, ENTPD2, ENTPD1, NCKAP5,
SMU1, METTL27, CEP135, SLC25A44, VPS13A, ACSM2A, CA5A, ACSM2B, IGFBP2, UCP3, TSGA10IP, IFFO1, CLDN19, PYM1, PIP5K1B, GPD1, HSP90B1, ZFC3H1, TMPRSS3, DENND1C, LRRC2, ARHGEF10L, CWF19L2, PRMT5, D2HGDH,
NUDCD1, PRLR, EDN1, SUGP1, LRRC47, KCNE1, MYF6, HES4, NT5E, FUT9, WAPL, ZNF689, CRY2, ZNRF1, KCTD21, ELMOD3, ANKRD1, HSDL2, LDHA, CDK17, NDUFS1, DSG4, CAP2, PALS1, MYT1,
AP1B1, ARRDC4, PIK3IP1, CTU1, HARS1, SOWAHA, ADGRD1, PLEKHG3, QRICH1, ALDH3A1, B4GALT1, DRC2, HACD3, KCTD17, TENT5A, SLC22A1, ANXA2, ADPRHL1, ENC1, MTARC2, AS3MT, NEU4, DHRS1, UBAC2, CSMD1,
BRMS1L, LAS1L, SVOP, COBL, CAB39, ADCY10, LRRC41, KYNU, PPP1R9A, SEC63, F10, CPEB4, SOWAHB, MDM4, MON2, SULT1A2, SPOCK2, BOD1L1, ANKS4B, AASS, AMDHD1, PPM1L, KANK4, DOCK7, BLCAP,
LCK, AVL9, JAML, P2RX7, DPYSL5, PCBP1, ACADM, CLEC18C, TFRC, ZNF629, RBP5, MAPKAP1, PEX6, TMC1, ELMO2, ESPN, UGT2A3, MAML2, ZNF284, PLEKHA5, CRIM1, GPR161, SUFU, ZZEF1, RNPC3,
APOC4, TUFT1, ING2, PHKB, LNP1, TRUB2, BCL2L14, RABGGTB, GPATCH8, SHANK2, CLCNKB, LAPTM4B, CCN2, ABCC11, SCARB2, PRCC, SERTAD2, SETD4, MARF1, SELENOI, ROR2, KBTBD12, NPHP4, SMC3, PTAFR,
ROCK2, TMEM126B, ATP6V1H, ANKRD52, MT2A, MCM3, ZMYND12, HRCT1, HK2, ATP6V0B, SQSTM1, RAB1A, PPP2R3C, HEPACAM2, FBLN7, CNEP1R1, FTL, UBE2Z, FANK1, PPIL2, AKIRIN1, MAPRE2, USP7, SMAD4, SERPINA12,
GREB1, MGMT, DMXL2, ZNF362, CYP3A5, IL32, MC1R, F7, PNPO, ITGAV, EVI5, LIMD1, PTPRF, MSH3, RBSN, OPTN, SEC31A, ZBTB48, FEM1B, LATS2, GM2A, USF3, GIPC2, FAM114A2, TBC1D23,
STAT1, SKA2, ACBD5, MRPL3, GLRX5, SLC38A11, RHBDL3, BSDC1, CHCHD3, PHYHIPL, COA3, MAP3K14, COG5, ANKRD6, PECR, NR1H4, MTOR, TBC1D9, JRK, RGS12, SOX6, ARHGAP22, TXNL4B, CDK11B, CAMTA1,
TRAF7, ZC3H14, AK2, COG1, SAFB2, BUB3, LYRM4, PHYH, BLTP3B, TBC1D22B, PPARG, SLC41A3, SERPINA11, DNAJC15, ZKSCAN4, PPM1D, TASP1, VAV3, RFFL, OTUB2, SLC1A2, MYBPHL, FTH1, ASPH, ABL2,
NRP1, AFF1, ABHD12, INPP1, ANXA11, RPS6KC1, FAM135B, CX3CL1, SLC38A4, ATXN1, DST, RBM42, ACY3, ZNF587, OLFML1, USP4, ASTN2, SLC25A16, LRRC69, GPT, BRMS1, ZNF189, RLN3, SIN3A, ABLIM3,
PCCB, PDE6G, SMAP1, TPD52L2, GRN, HPSE, NID2, PHB1, MED15, CTR9, WFDC9, SOX13, SFSWAP, TAF12, MEA1, IL1A, SULT6B1, CHKA, TAL1, SYBU, RAB3B, TMEM127, MTMR4, PCLAF, H2BC11,
BMF, STK25, THRSP, SRSF4, TSKU, DRC9, GTPBP10, RAD50, SAP130, SANBR, VASP, L2HGDH, CDK10, ELF2, RASAL2, STXBP5, SNX30, DOCK3, SLC25A43, PUS3, ART4, RBM22, ZNF564, SSBP2, UBXN4,
SERINC5, FOXD2, PFDN1, SCRN3, PACSIN2, IL33, CCDC13, QRSL1, EMC9, CPN2, MLLT10, EDIL3, SKIC2, RFX4, TRAPPC12, RASEF, CHRDL2, IL17F, RBM41, ING3, ARFGEF3, RAP1GDS1, PRR15L, PLOD3, PTPRT,
SRPK2, CEP85, SIK3, IDH3B, DUSP1, ISY1, OLA1, CDKL5, BCL2L13, SETBP1, ZC3H15, CERS6, DIP2B, OSBP, PNISR, SLC25A26, ERCC2, TSLIG3B, TREML1, COPS8, DIXDC1, RPS3, PAK1IP1, PHF20, ZBTB41,
TET1, LBX2, EHBP1, DPYSL2, WDR46, TMEM270, STK10, EP300, LRRC1, LPGAT1, MAPRE1, MRPS18A, SLC7A11, TIGD2, S100A16, AKR1A1, STAT3, ANKRD12, NUDC, SIRT1, MRPL19, STAP2, MYOM1, PATZ1, GNA13,
DLST, ID2, DAP, NHSL3, RAD1, EIF2S2, MXI1, NOXO1, CBFA2T2, MFN2, ADH4, RBM44, CDC14B, ZNF225, SLC46A1, HIBCH, RAD54L2, PEF1, TBC1D5, KRAS, ELP3, TET2, RAB11A, INO80, SMURF1,
PPP4R1, LAMTOR5, RAP1A, ZFPM1, VLDLR, FAM193B, PAPPA, LAMA5, ITGAD, NFIA, MYO5C, UST, RBL2, BCAT1, ICMT, FKBP1A, PLCD3, PITPNC1, ZNF563, PDCD10, SCFD2, H6PD, MRPL1, TRPM8, ZFP37,
PHF3, PARP12, IMP3, L3MBTL4, ACADL, ZDBF2, PSMD4, MON1A, COMMD2, CTCFL, ZNF775, MAOB, CCL20, GRIN2D, TPST1, AFAP1L1, TSPAN8, FOCAD, PAQR8, TRAF4, TSPAN3, CRKL, PPARA, ANKRD39, NIPAL1,
SNRNP200, VMO1, VAMP2, LMAN2, CLVS1, ABHD17B, CLDN7, MYO9B, SLC2A2, ARHGAP39, SLC17A8, AGFG2, DNAJC9, DENND4A, EIF4B, CDS2, EVI5L, TTPA, ANXA13, MMP17, SECISBP2, TPP2, STAT4, MASP1, H2AX,
EGFR, NPRL2, TBL1Y, RCAN1, CBLN3, BICRAL, FBXW11, ZFAT, WAS, CLASRP, TPM4, RORC, ATP8B2, BPIFB6, MAMDC2, SMAP2, NUP153, LSM14A, CTTNBP2, AGER, EGF, STRA8, H3C7, SNX32, TPCN1,
FN3K, CORO1C, RUVBL1, SDR9C7, CDH23, YWHAEP7, SLC26A2, MPDZ, DLG2, NSMF, FKBP15, POLR1B, CACNA1E, GRB2, ATG5, CPEB3, IKBIP, CCDC68, SDC1, CREM, NLN, SMIM11, SELENON, SPIRE1, PDPR,
ROBO1, ZNF565, KDM3A, ZFYVE26, LCLAT1, PPP4C, SAE1, DLC1, H1-0, IGFBP1, ZBTB7A, CUL7, IREB2, TRMT61B, MGRN1, AGO2, HHAT, PKDREJ, IGF2BP3, LMTK2, TOP1MT, CHMP4A, SNX16, DHX57, LMO7,
WWC1, RRP7A, SCAND1, LGR4, GAMT, TRIM40, MRPL24, DDX19A, PEMT, FERMT2, ZNF687, GJA9, NEB, PDZK1, KRTAP5-11, RCOR1, ANKRD55, SLC26A8, MICU1, CAST, LIPC, MAP6, PLEKHG1, LRRC28, PRR4,
HIPK1, USP2, PDHX, SPOPL, LIMK2, UBP1, AKAP10, GALNT13, XRCC4, PCED1B, ZFHX3, RIC8B, BABAM2, PDE4B, SERPINF2, MAP4, TNP2, BTBD9, EHMT1, ERO1A, TAMALIN, LSM1, FKBP5, EPS8L3, KLHL23,
ZNF384, FNIP1, PHEX, RBMS1, PPP6R2, NCOA3, PTPRA, ALKBH8, IGFBP6, CCNP, PPCDC, RIPOR3, TMEM87B, AKT2, NIT2, NR2F2, ABHD1, NPNT, SEC11C, ADD3, TCTN1, PRIM1, SLC39A11, RCL1, TAF3,
DIDO1, AKR1C2, PHETA1, REEP1, XG, ZNF367, NCOR2, HPS1, C1QTNF6, SIRT2, GRM8, USP35, SLC16A14, FILIP1L, SLC39A14, ITPK1, PALM, SLC25A19, LAT2, RPRD2, RAVER1, TEX2, INHBE, DNMT3B, SUN2,
BRAF, SEZ6, TFDP1, SOX9, CHL1, OSBPL6, HMGCR, NMT2, PDE7A, MANBAL, CCDC93, PIGP, DPM1, RPS6KA1, LARS1, ABCC10, ID3, ALG14, DOCK6, MIEF1, WNK1, WNK3, SPAG16, MCM8, ACTG1,
UNC93A, SRBD1, ZNF837, STK40, IRAK2, MYADM, PPP1R1B, NFXL1, RENBP, CYP3A4, LGALS4, ERMP1, OSBPL1A, PHYHIP, GGT7, UBE2V1, SLC2A9, VCL, RAD18, ZKSCAN8, SF3A3, CFAP70, GNG12, HIPK2, GSK3B,
USP31, BIRC6, GPATCH1, GAS2L3, MLKL, KDM6A, LEKR1, SS18L1, MBTPS2, HNF1A, TM4SF18, PMF1, RHOH, CDH4, MLLT3, MAP4K4, RNF121, PTMS, ZNF443, PDZK1IP1, SNED1, UBE4A, APLP2, PAFAH2, ATXN2L,
ALKBH1, BNC2, EML1, PPFIBP2, NRSN1, RBM25, PDE1A, ZC3H18, TJP1, MCF2L, ABCC6, TIMM9, METAP1D, AJUBA, HNRNPLL, ACSM3, UQCRC1, TRAM1, POLR2D, ACKR2, MEMO1, KIAA0319L, AMT, CCND2, CDH1,
PARD3, HIBADH, NUDT3, REP15, CRTC1, FAM76B, RGS22, UCN3, DPP6, FGFR2, PLEKHA2, ATP6V0E2, ATP6V1G1, SDC4, GJB1, ZER1, IFNAR2, MED1, BECN1, PANX2, ARMC2, DNAJC14, SPATA21, DDIT4, EYA2,
GNAQ, ELOVL6, CHD2, PPP1R21, TCP10L, GBE1, RCC2, TSNARE1, GPBP1L1, SEC23B, NDUFC2, BAHCC1, SHB, UBR5, ANPEP, KCNN3, SMURF2, SLC25A21, DNAI1, GABBR2, DUSP3, F13B, ATP5MC1, NFKB1, ITGA6,
PTPRG, NGDN, ESRRA, LARP1B, NRCAM, HHIPL2, PLEKHM3, CCR6, GNB5, SGCD, MTTP, KLHL6, FBXO38, SNRPF, MTMR9, ARHGEF2, KCNE3, SMG1, OSBPL9, RBM23, SHE, XRN1, PSMF1, FAM114A1, KIRREL3,
SART3, CYP39A1, CTNNB1, SPRY4, KIN, MTFR1, TRAPPC3, PHLPP2, GNA11, BARX2, PXN, ZNF334, GC, ARHGEF26, BCL2, VAX1, SLC1A4, MECP2, HDAC5, TMED5, COPA, USP34, HOXB13, COL4A3, SLC12A3,
POLN, ONECUT2, STXBP4, POMGNT1, YY1, RGS9, KLHDC2, CAPZB, FOSL2, LCMT1, PLXDC1, RHPN2, NRSN2, RAB3GAP1, CALM2, DYNC2I2, PLXNA2, ZNF142, TPH2, TBL1XR1, MEGF6, PCNX3, GMFB, YARS1, ZNF691,
DTX4, ARPC5, CPLX1, ALG11, VDAC2, VCAM1, SOCS7, SGIP1, CSDE1, ITGB1BP1, NUP155, THAP1, CAPN3, RPE, SP1, IFT172, PSMA1, MOV10, CD36, LAMA3, IFRD2, TSLIG1, POFUT1, UBQLN4, GEMIN6,
FYN, HOMER1, ZNF277, POLA1, SNN, PTPN11, GLYCTK, KATNIP, PDE8A, SGTA, SMARCA1, YIPF4, ATRN, ERI3, MYO5B, ANO9, PPP6R3, HMGCS1, ZSCAN2, IFT70A, SERPINA7, SIDT1, HLF, MANBA, ZDHHC21,
ECE1, ART3, ZBTB20, MYO10, BTN2A3P, AIFM3, P2RY2, DUSP14, DPAGT1, RUFY2, CS, NEK2, NUP88, TBC1D14, USP32, GANAB, TNFRSF19, ZNF821, MGAT5, WDR20, COL5A2, FBXO42, KIF27, ELP6, KIF21A,
CHDH, TSPAN9, AGBL2, ZNF764, RREB1, SYNJ1, GGT1, HDAC4, ADAMTS6, CDK3, THAP4, SAMD8, IL1B, RPP30, CASKIN1, FANCF, ZNF431, SEL1L, CLNS1A, ZCCHC4, FMNL2, OR5B12, SHARPIN, WDR70, ARVCF,
C2CD3, GLT1D1, RHO, ABHD12B, RFC3, MOB3B, SCNN1A, UROC1, MAPK10, LGR6, VDAC1, USP42, IL6R, HGD, AGXT, FAM234B, URGCP, MAP3K11, PROCA1, RPS25, LSM14B, F11, AKAP9, ASB7, PRAG1,
LYPD6, RARS1, NSMCE4A, ADH6, FLNB, KIF25, ADAM19, ANO6, LMX1A, IGF1, ZNRF3, SLC44A2, CDYL, ALB, GFM2, EDEM2, SYCP2, CENPP, FBXO33, NONO, STX16, GLT8D1, POLR1C, YEATS4, DLG5,
CEP43, GNL1, ANAPC2, SNTG1, TCEAL8, MYO7B, TBCE, PLXNB1, HPN, HDAC11, MRPL48, SUN1, STX8, ASL, SHISAL2A, MANSC1, TTC39C, TARS2, FMO5, HABP4, CEACAM18, ZC3H7B, SLC35A2, CCDC83, PTTG1IP,
GOLM2, DAPK1, TRIM24, TM4SF5, PIP5K1C, PDE6D, GOLPH3L, LAMB2, LCP1, ELF5, LDLRAD1, ELOC, UBE2T, GDE1, ZNF569, SEBOX, RAPGEF6, DYNC1LI2, PFDN5, PPP1R1A, MAPKBP1, IL22RA1, EHMT2, MMP11, DNAJC12,
ELOVL5, BAIAP2, AATF, PRKCZ, ALDH8A1, KITLG, RALGPS1, NRBF2, ACSL1, TRPV2, LCE2D, NOTCH1, PGM2L1, PGC, ST7, TRIM71, RBM15, CMTM8, IRF6, GRIK1, SULT1C2, ZNF57, PSMD1, GPR37, WSB2,
IVD, RILPL2, ZNF45, ADCK5, AREL1, MCUR1, OTOP1, RIPK1, PEBP1, NNMT, PLEKHA6, ITGB3BP, TICAM1, PALLD, SAMD1, SMTN, TMEM164, MAL2, SPIRE2, PAK1, MAP4K3, SIRPG, HLCS, SASS6, POLR1H,
SH3RF1, HHIPL1, EPB41L2, ABTB3, FAM151B, CDKL3, NACC1, SLC47A1, STRN, PDZD2, SLC17A4, GMEB2, TMEM255A, CUL4A, RPL23, LRRC8B, DNTT, EIF3A, CERKL, NR5A1, BMPR1A, POT1, SCAMP2, ALDH1L1, KIAA0232,
WWP2, NLK, UBE2D3, METTL8, RAB6A, RAI1, AURKB, H3-3B, OSBPL10, RDH16, TOR1AIP2, NUP214, PBX1, CACNA1G, DTL, GPX2, EMC4, MRPL11, BICRA, JAKMIP2, STK3, OAS1, MAN2B1, FNBP1L, GALK2,
FAM110B, ZKSCAN1, CCBE1, CNNM2, GTF2H5, ARAP1, ASIC1, ATP8B1, CORO2A, RCBTB1, YBX1, BICD1, XPC, PXMP4, XRCC2, SAT2, LAPTM4A, FOXP4, KIAA1549, DDX39B, MAGT1, GOLM1, SLC5A9, SH2D4A, SCGN,
SHLD2, SLC47A2, SLC38A9, CLPB, TESC, SLC25A12, ZPR1, ACSL4, CNPY3, SLC67A2, SLC66A2, TOM1L1, CDK6, ENPP1, PUS10, HIVEP1, MBL2, MBP, DEPTOR, TIMM23, NRL, UVRAG, TRIM26, ERC1, S100A13,
KLHL35, SORL1, PSMB5, SHROOM3, PIGN, PKIB, ZNF267, TGFB2, STX12, ZNF445, AKR1D1, GPR158, CCDC92, RTN4RL2, FNBP1, CLDN6, RUNX3, GAP43, ZBED4, PROCR, TRAPPC9, ORM2, PUF60, LCN12, NUCKS1,
C12orf76, CLYBL, ACOT7, ARHGAP21, HOXC10, AQR, KIF3B, CYP19A1, PCYOX1, SPEN, TRIM17, ZSWIM5, POLR3GL, SFRP4, PTP4A2, SMARCD2, UBE2G2, STAT6, ACER3, GARIN2, VEZT, ARSB, AHCYL2, AMFR, GLI4,
RPF1, NBPF1, RTKN, EXOC1, SLC6A9, PARD3B, TSPAN14, LINS1, FRAS1, FSIP1, EIF3D, UGT2B10, SUPT3H, LIME1, ARHGAP12, SEH1L, XPNPEP3, ACTR6, ARID3A, RAB11B, FER1L6, MYO7A, SERPINA5, A2M, SLC5A10,
RNF8, NRG2, INSC, MSMO1, SNIP1, CCT6B, PHF14, MSL1, PLK1, PPIL1, BAAT, TMPRSS9, FTCD, ARL5A, VAV2, TEP1, ASH2L, EDC3, FNIP2, OSBP2, CCDC126, ITPA, SRD5A3, WHRN, DMAP1,
HERC3, ZNF345, WRNIP1, B3GALT4, RFC1, PGM5, MYH4, FGD4, RPA3, PIGL, TMPRSS4, ABCA1, EFHD2, AKAP12, GRIK4, DKK3, INHBC, ITGA11, GPRC5C, CBX4, ABCB1, CIB4, UTS2R, ERI2, ECI2,
SASH1, CHD5, ACE2, SYTL3, TMEFF2, RRBP1, GPC6, PWP1, NCR3, CNDP1, CLRN3, MCTP1, POLR3B, CIITA, CHD6, LBP, SLC22A25, OGA, CUL2, ZSCAN1, FTSJ3, RNF128, ZDHHC5, PPP1R11, MPPED2,
KIFC3, SOX5, COQ5, ZNF169, AFDN, UGGT1, APOC3, CCNL1, ZC3H12D, PSMB4, KRR1, EHD1, ZC2HC1B, PLIN4, CARHSP1, UXS1, MDN1, SPR, AHNAK, TBXAS1, CYGB, DDX19B, UBASH3B, TMEM94, SLC25A5,
PPP6C, ADAP1, ORM1, SPINK1, HIF1A, CCL19, ZMYND10, POLD3, ZNF341, ANKRD17, ANXA5, MEP1A, MARK3, DIAPH1, PDGFRB, TRAPPC8, USP24, MYO15A, DNAH1, MPZL1, RASSF6, PPP4R4, PRDM5, TAF4B, SNX15,
CDC5L, RASSF3, SCAF11, N4BP1, RNASET2, UCKL1, TMEM186, HNRNPK, TTC13, ZNF771, TRMT2A, H2BC3, CEP97, ALX3, LOX, U2SURP, BCL2A1, ELOVL2, EIF2B3, PGRMC2, OCLN, TOP1, NOMO1, MIER1, RMDN3,
SH3GL1, ROMO1, LIPE, ZC3HAV1, CPM, ADGRG1, ZNF22, ATXN7, INO80B, HES6, DACH2, CLUH, TMCC3, IGF2BP2, TAF1D, PDE12, EXO1, BAZ2B, SNRPB, GFOD2, ADAMTS17, FANCC, UBR4, EIF6, ERGIC2,
ISL2, LPAL2, SLC17A2, STAT5A, GPATCH3, NEK5, CLDN4, CCNY, MOV10L1, GLIS3, MINDY2, FAM117A, UBD, USP13, PTGR1, HNF1B, SMARCA4, MYO1C, GATB, FGF19, SESTD1, DAB2IP, SLC1A3, HP, ACOT2,
SNRPN, UBE3B, TTLL9, ANXA6, YIPF2, IFT88, CPXM2, ZNF335, PAQR7, PEPD, CRADD, MRTFB, GTF3C2, SLC7A10, ZBTB10, DNM3, PAK5, STK39, ANO7, CPNE8, ZSWIM8, CASZ1, TLE5, ATP9B, EIF4EBP2,
CLIC4, TUT7, ALPK2, TMCO1, FOXA2, ABCG5, FOXA1, LAMA2, YIPF1, SGMS1, ZNF248, ARHGAP18, CEBPA, CDHR3, TBCEL, VGLL4, RAPGEF3, CCPG1, MRPL57, GSR, RHBDL2, NOX5, BCL2L11, TRAFD1, EXT1,
GAPVD1, CREB3L2, TANGO6, ANXA4, FAM161B, DYRK1A, MGAT4A, EXOC6, GMNN, DSTYK, KDM1A, ITM2B, RAPGEF2, POC1B, TTI1, SHC4, ASXL2, NDUFB7, TGFBI, STK35, DTD1, KCNC1, SRRT, SYT1, RNASEH2C,
C8A, RHOBTB2, CCDC71, CCNYL1, TGM1, RNF7, NUP85, IGF1R, CSK, LDLRAP1, ATP2B2, LAMB4, PDE6C, MEIS1, CLDN9, SLC12A7, RPH3AL, FCHSD2, CUEDC1, ITIH2, DMD, EXOC5, MAP7D2, PCGF3, TMEM45B,
BORCS5, RBL1, CD14, TAF9, TLN2, ARHGAP35, IFNGR2, GSX1, CYB561A3, KDM5A, SACK1H, ZNF117, TXNRD2, UQCRC2, PDZD8, HCG27, NXPH3, ADAT2, CADPS, NAA50, TAF2, ASXL1, MCPH1, PEX7, VPS45,
NFKBIA, ZMPSTE24, PRODH2, CCDC138, SPAG8, LDB3, CYP2E1, PCIF1, MRPL44, DHCR24, SNORC, BIK, TEAD1, RFNG, GPC5, ACTR1A, TTR, TAPT1, RPL38, ZNF317, GIGYF2, TMEM41A, PRKAA1, ASAH1, NADK,
HSPH1, SERINC3, HIVEP2, FGR, GNG5, RNF149, ADAM22, LAMC1, SLC9A8, ZNF609, SERPINA10, DDX42, MOGAT1, DTNBP1, CDC25B, POU2AF1, SLC23A2, NCOA2, CARD10, SPIN1, PTPN14, PRDM10, CCDC90B, CPB2, NUP98,
NDEL1, TSSC4, SCN9A, TMEM160, GFOD1, SYNGAP1, CWC22, SNRK, NQO1, SNRPD3, ATAD2, RILPL1, SETD1A, UPP2, MRGPRF, SYT12, CLDN12, GSTA1, SUSD6, CYB5R3, YWHAQ, MPRIP, CES5A, DNAJC11, RHOBTB3,
SLC27A5, BDH1, CEP68, HYAL2, SLC39A9, NBPF10, ACVR1B, TRPM2, FOXN2, SHANK3, SLC44A3, CHRNA4, VCPIP1, PLOD1, JDP2, PTK2, RAB43, LIN7A, SYMPK, TMBIM6, MAGI2, TAAR9, SPATS1, GSN, AOC3,
CRYZL1, TXNDC12, GGT6, GMPPA, ZEB1, PARK7, ADGRG6, BTBD10, VDR, ATXN7L1, ERCC5, SRXN1, ZNF433, UBE2L6, PAH, CENPT, MOGS, GRHL2, L1TD1, AFAP1, GOLGB1, ARFIP1, PLCG2, TNRC6A, KMT2C,
SMPDL3A, P2RX2, ARHGAP10, SEC14L1, SCIN, KL, SLC29A4, SP100, KIF4B, NAGPA, PACSIN3, SGK2, NME7, TNFSF12-TNFSF13, UGDH, DDX54, NF1, PANK2, ZFYVE27, SERAC1, ZNF512B, COPS7A, VWA8, PTPN12, YPEL2,
SP5, RPS20, COX11, AHDC1, SEZ6L2, GNAI3, GK5, YAP1, RNF114, GALC, LOXL4, LNX1, GRPEL2, ARMC5, CPS1, EIF3L, KLHL38, LGALS3, IWS1, BST1, NCK2, RNF157, GDNF, CPT2, KDM6B,
RAB40B, FBXL9P, PARN, CPE, ITPR2, SEMA6A, ZNRD2, MAP2K3, KHDC4, KATNAL2, SUPT6H, FLRT2, MARVELD2, ACSS3, RBFOX2, ARHGEF12, NBEA, TBC1D16, LRRC8E, PANX1, NRP2, DTNB, MRPS18C, TNFRSF14, DNAH8,
MYH9, ISOC2, PRDX1, CDCA5, SPATA9, SMPX, TLR5, UNC5C, SORBS2, ANKHD1, BMPER, IL13RA1, SLC22A11, CCSER2, FLYWCH2, DENND1A, MAPK8, FBXO11, TMEM117, SERPINB6, KAZN, HOMER2, OPN3, TOMM22, MGST2
